Organism: Canis lupus familiaris
Source: Gene Ontology annotations
Aspect: molecular function
Evidence codes: IEA electronic annotation

Genes annotated directly (1):
- ADI1: enables, IEA

GO term: acireductone dioxygenase (Ni2+-requiring) activity
Catalysis of the reaction: 1,2-dihydroxy-5-(methylthio)pent-1-en-3-one + O2 = 3-(methylthio)propanoate + CO + formate.
Identifier: GO:0010308
Parent terms: is a oxidoreductase activity, acting on single donors with incorporation of molecular oxygen, incorporation of two atoms of oxygen
